microRNA set: CXorf40B
Species: Homo sapiens
Database: miEAA, NPInter mature

microRNAs (28):
- hsa-miR-146b-5p
- hsa-miR-551a
- hsa-miR-199b-5p
- hsa-miR-373-3p
- hsa-miR-199a-5p
- hsa-miR-487b-3p
- hsa-miR-138-2-3p
- hsa-miR-331-3p
- hsa-miR-6504-3p
- hsa-miR-6893-3p
- hsa-miR-520f-3p
- hsa-miR-3064-3p
- hsa-miR-330-3p
- hsa-miR-670-5p
- hsa-miR-149-3p
- hsa-miR-494-3p
- hsa-miR-551b-5p
- hsa-miR-151a-3p
- hsa-miR-425-5p
- hsa-miR-326
- hsa-miR-489-3p
- hsa-miR-9-5p
- hsa-miR-151b
- hsa-miR-7153-5p
- hsa-miR-96-5p
- hsa-miR-146a-3p
- hsa-miR-370-3p
- hsa-miR-375-3p
